# chromosome, centromeric region

Organism: Arabidopsis thaliana
Source: Gene Ontology annotations
Aspect: cellular component
Evidence codes: HDA high-throughput direct assay; IBA biological aspect of ancestor; IDA direct assay; IEA electronic annotation

The region of a chromosome that includes the centromeric DNA and associated proteins. In monocentric chromosomes, this region corresponds to a single area of the chromosome, whereas in holocentric chromosomes, it is evenly distributed along the chromosome.

Genes annotated directly (14):
- AT1G09320 (agenet domain-containing protein): is active in, IBA | located in, IDA PMID:30382101; IDA PMID:30425322
- AT2G44580 (zinc ion binding protein): is active in, IBA
- AT3G06520 (agenet domain-containing protein): is active in, IBA
- AT3G10440 (Shugoshin C terminus): is active in, IBA | located in, IEA
- AT3G44960 (shugoshin): is active in, IBA | located in, IEA
- AT4G39630 (translation initiation factor): is active in, IBA | located in, IDA PMID:32461300
- AT5G04320 (Shugoshin C terminus): is active in, IBA | located in, IEA
- AUR3 (ataurora3): located in, HDA PMID:15469496; IEA
- CENP-C (centromere protein C): located in, IDA PMID:15329494; IEA
- HTA12 (histone H2A 12): located in, IDA PMID:24995981
- HTR12 (Histone superfamily protein): located in, IDA PMID:12034896; IDA PMID:31404279; IEA
- MIS12 (minichromosome instability 12 (mis12)-like protein): located in, IDA PMID:16331414; IDA PMID:21695238; IEA
- SIK1 (Protein kinase superfamily protein): located in, HDA PMID:15469496
- SSP5 (SCP1-like small phosphatase 5): located in, HDA PMID:15469496

Genes annotated directly: located in, IEA (24):
- ASHH1 (SET domain group 26)
- ASHH3 (histone-lysine N-methyltransferase ASHH3)
- ASHH4 (histone-lysine N-methyltransferase ASHH4)
- AT1G61000 (kinetochore protein)
- AT3G08880 (plectin-like protein)
- AT3G48210 (kinetochore protein)
- AT3G54630 (kinetochore protein)
- AT5G02520 (dentin sialophosphoprotein-like protein)
- AT5G10710 (centromere protein O)
- ATZW10 (centromere/kinetochore protein, putative (ZW10))
- EFS (histone-lysine N-methyltransferase)
- EMB2773 (PHD finger family protein)
- SDG11 (SET domain protein 11)
- SDG21 (SET domain group 21)
- SUVH1 (SU(VAR)3-9 homolog 1)
- SUVH2 (SU(VAR)3-9 homolog 2)
- SUVH3 (histone-lysine N-methyltransferase, H3 lysine-9 specific SUVH3-like protein)
- SUVH4 (histone-lysine N-methyltransferase, H3 lysine-9 specific SUVH4-like protein)
- SUVH5 (SU(VAR)3-9 homolog 5)
- SUVH6 (SU(VAR)3-9 homolog 6)
- SUVH7 (histone-lysine N-methyltransferase, H3 lysine-9 specific SUVH3-like protein)
- SUVH9 (SU(VAR)3-9 homolog 9)
- SYN4 (sister chromatid cohesion 1 protein 4)
- TTN7 (Structural maintenance of chromosomes (SMC) family protein)

Further genes annotated to more specific terms (31):
- AT1G01715 (uncharacterized protein)
- AT1G69400 (Transducin/WD40 repeat-like superfamily protein)
- AT2G04235 (uncharacterized protein)
- AT2G20635 (protein kinase and Mad3-BUB1-I domain-containing protein)
- AT2G24970 (spindle/kinetochore-associated protein)
- AT3G10180 (P-loop containing nucleoside triphosphate hydrolases superfamily protein)
- AT3G23910 (reverse transcriptase-like protein)
- AT3G24255 (RNA-directed DNA polymerase (reverse transcriptase)-related family protein)
- AT3G27520 (cryptic loci regulator)
- AT3G57060 (binding protein)
- AT3G57910 (D111/G-patch domain-containing protein)
- AT3G60660 (spindle/kinetochore-associated-like protein)
- AT4G00525 (uncharacterized protein)
- AT4G15890 (binding protein)
- AT5G05510 (Mad3/BUB1 homology region 1)
- AT5G06590 (uncharacterized protein)
- ATB' ALPHA (Protein phosphatase 2A regulatory B subunit family protein)
- ATB' BETA (Protein phosphatase 2A regulatory B subunit family protein)
- BUB3.1 (Transducin/WD40 repeat-like superfamily protein)
- BUB3.2 (Transducin/WD40 repeat-like superfamily protein)
- BUBR1 (BUB1-related (BUB1: budding uninhibited by benzymidazol 1))
- DRD1 (SNF2 domain-containing protein / helicase domain-containing protein)
- EMB3006 (embryo defective 3006)
- GIP1
- HTA6 (histone H2A 6)
- MAD1 (mitotic checkpoint family protein)
- MAD2 (DNA-binding HORMA family protein)
- MOR1 (ARM repeat superfamily protein)
- PPK1 (putative protein kinase 1)
- TTN9 (titan9)
- ZCF125 (P-loop containing nucleoside triphosphate hydrolases superfamily protein)

Identifier: GO:0000775
Synonyms: centromere complex; chromosome, centric region
Parent terms: is a chromosomal region
Child terms with annotated genes: condensed chromosome, centromeric region (37); pericentric heterochromatin (2)
